Nephrotic syndrome
Homo sapiens, Human Phenotype Ontology gene annotations

Nephrotic syndrome is a collection of findings resulting from glomerular dysfunction with an increase in glomerular capillary wall permeability associated with pronounced proteinuria. Nephrotic syndrome refers to the constellation of clinical findings that result from severe renal loss of protein, with Proteinuria and hypoalbuminemia, edema, and hyperlipidemia.

Identifier: HP:0000100
Synonyms: Nephrosis
Parent terms: is a Abnormal renal physiology
Child terms with annotated genes: Congenital nephrotic syndrome (3); Transient nephrotic syndrome (1); Steroid-resistant nephrotic syndrome (17); Steroid-dependent nephrotic syndrome (1)

Genes with this phenotype in their diseases (125):
- ADA (adenosine deaminase): Omenn syndrome (ORPHA:39041, occasional)
- ALG1 (ALG1 chitobiosyldiphosphodolichol beta-mannosyltransferase): ALG1-CDG (ORPHA:79327, occasional)
- ANLN (anillin, actin binding protein): focal segmental glomerulosclerosis 8 (OMIM:616032)
- APTX (aprataxin): coenzyme Q10 deficiency, primary, 1 (OMIM:607426)
- ARHGDIA (Rho GDP dissociation inhibitor alpha): nephrotic syndrome, type 8 (OMIM:615244, 2/2)
- ARL6 (ARF like GTPase 6): Bardet-Biedl syndrome (ORPHA:110, occasional)
- BBIP1 (BBSome interacting protein 1): Bardet-Biedl syndrome (ORPHA:110, occasional)
- BBS1 (Bardet-Biedl syndrome 1): Bardet-Biedl syndrome (ORPHA:110, occasional)
- BBS10 (Bardet-Biedl syndrome 10): Bardet-Biedl syndrome (ORPHA:110, occasional)
- BBS12 (Bardet-Biedl syndrome 12): Bardet-Biedl syndrome (ORPHA:110, occasional)
- BBS2 (Bardet-Biedl syndrome 2): Bardet-Biedl syndrome (ORPHA:110, occasional)
- BBS4 (Bardet-Biedl syndrome 4): Bardet-Biedl syndrome (ORPHA:110, occasional)
- BBS5 (Bardet-Biedl syndrome 5): Bardet-Biedl syndrome (ORPHA:110, occasional)
- BBS7 (Bardet-Biedl syndrome 7): Bardet-Biedl syndrome (ORPHA:110, occasional)
- BBS9 (Bardet-Biedl syndrome 9): Bardet-Biedl syndrome (ORPHA:110, occasional)
- C1QBP (complement C1q binding protein): combined oxidative phosphorylation deficiency 33 (OMIM:617713, 1/4)
- C3 (complement C3): complement component 3 deficiency (OMIM:613779)
- CASP10 (caspase 10): autoimmune lymphoproliferative syndrome type 2A (OMIM:603909)
- CCND1 (cyclin D1): Multiple myeloma (ORPHA:29073, frequent)
- CEP19 (centrosomal protein 19): Bardet-Biedl syndrome (ORPHA:110, occasional)
- CEP290 (centrosomal protein 290): Bardet-Biedl syndrome (ORPHA:110, occasional)
- CFAP418 (cilia and flagella associated protein 418): Bardet-Biedl syndrome (ORPHA:110, occasional)
- CHD7 (chromodomain helicase DNA binding protein 7): Omenn syndrome (ORPHA:39041, occasional)
- CHST14 (carbohydrate sulfotransferase 14): Ehlers-Danlos syndrome, musculocontractural type 1 (OMIM:601776)
- COL4A3 (collagen type IV alpha 3 chain): X-linked Alport syndrome (OMIM:301050); autosomal dominant Alport syndrome (OMIM:104200); Alport syndrome 3b, autosomal recessive (OMIM:620536, 1/6)
- COL4A4 (collagen type IV alpha 4 chain): X-linked Alport syndrome (OMIM:301050); autosomal recessive Alport syndrome (OMIM:203780)
- COL4A5 (collagen type IV alpha 5 chain): X-linked Alport syndrome (ORPHA:88917, very rare); X-linked Alport syndrome (OMIM:301050)
- COQ2 (coenzyme Q2, polyprenyltransferase): coenzyme Q10 deficiency, primary, 1 (OMIM:607426)
- CYBC1 (cytochrome b-245 chaperone 1): granulomatous disease, chronic, autosomal recessive, 5 (OMIM:618935, 1/8)
- DCLRE1C (DNA cross-link repair 1C): Omenn syndrome (ORPHA:39041, occasional)
- DGKE (diacylglycerol kinase epsilon): immunoglobulin-mediated membranoproliferative glomerulonephritis (OMIM:615008)
- DHX37 (DEAH-box helicase 37): 46,XY partial gonadal dysgenesis (ORPHA:251510, very rare)
- DKC1 (dyskerin pseudouridine synthase 1): Cataracts, Hearing Impairment, Nephrotic Syndrome, and Enterocolitis 1 (OMIM:301108, 6/15)
- DOCK11 (dedicator of cytokinesis 11): autoinflammatory disease, multisystem, with immune dysregulation, X-linked (OMIM:301109, 1/12)
- EMP2 (epithelial membrane protein 2): nephrotic syndrome, type 10 (OMIM:615861, 4/4)
- FGA (fibrinogen alpha chain): familial visceral amyloidosis (OMIM:105200, 3/3)
- FN1 (fibronectin 1): Fibronectin glomerulopathy (ORPHA:84090, very frequent); glomerulopathy with fibronectin deposits 2 (OMIM:601894, 6/8)
- FOXP3 (forkhead box P3): Immune dysregulation-polyendocrinopathy-enteropathy-X-linked syndrome (ORPHA:37042, very rare)
- GATA3 (GATA binding protein 3): hypoparathyroidism-deafness-renal disease syndrome (OMIM:146255)
- GATA4 (GATA binding protein 4): 46,XY partial gonadal dysgenesis (ORPHA:251510, very rare)
- GLA (galactosidase alpha): Fabry disease (ORPHA:324, very frequent)
- GON7 (GON7 subunit of KEOPS complex): Galloway-Mowat syndrome (ORPHA:2065, very frequent)
- GSN (gelsolin): Finnish type amyloidosis (OMIM:105120, 2/2)
- IARS2 (isoleucyl-tRNA synthetase 2, mitochondrial): Leigh syndrome (ORPHA:506, very rare)
- IFIH1 (interferon induced with helicase C domain 1): Aicardi-Goutieres syndrome 7 (OMIM:615846, 1/5)
- IFT172 (intraflagellar transport 172): Bardet-Biedl syndrome (ORPHA:110, occasional)
- IFT27 (intraflagellar transport 27): Bardet-Biedl syndrome (ORPHA:110, occasional)
- IFT74 (intraflagellar transport 74): Bardet-Biedl syndrome (ORPHA:110, occasional)
- IL2RG (interleukin 2 receptor subunit gamma): Omenn syndrome (ORPHA:39041, occasional)
- IL7R (interleukin 7 receptor): Omenn syndrome (ORPHA:39041, occasional)
- IRAK1 (interleukin 1 receptor associated kinase 1): Pediatric systemic lupus erythematosus (ORPHA:93552, frequent)
- ITGA3 (integrin subunit alpha 3): epidermolysis bullosa, junctional 7, with interstitial lung disease and nephrotic syndrome (OMIM:614748, 3/3)
- JAK1 (Janus kinase 1): autoinflammation, immune dysregulation, and eosinophilia (OMIM:618999, 1/1)
- KANK2 (KN motif and ankyrin repeat domains 2): nephrotic syndrome 16 (OMIM:617783, 3/3)
- LAGE3 (L antigen family member 3): Galloway-Mowat syndrome 2, X-linked (OMIM:301006, 3/3); Galloway-Mowat syndrome (ORPHA:2065, very frequent)
- LAMA5 (laminin subunit alpha 5): nephrotic syndrome, IIa 26 (OMIM:620049, 6/6)
- LAMB2 (laminin subunit beta 2): Pierson syndrome (OMIM:609049, 4/4); LAMB2-related infantile-onset nephrotic syndrome (OMIM:614199, 2/2)
- LMNB2 (lamin B2): lipodystrophy, partial, acquired, susceptibility to (OMIM:608709)
- LMX1B (LIM homeobox transcription factor 1 beta): Nail-patella syndrome (ORPHA:2614, occasional); nail-patella syndrome (OMIM:161200)
- LZTFL1 (leucine zipper transcription factor like 1): Bardet-Biedl syndrome (ORPHA:110, occasional)
- MAP3K1 (mitogen-activated protein kinase kinase kinase 1): 46,XY partial gonadal dysgenesis (ORPHA:251510, very rare)
- MARS1 (methionyl-tRNA synthetase 1): Autosomal recessive spastic paraplegia type 70 (ORPHA:401835, very rare)
- MEFV (MEFV innate immunity regulator, pyrin): autosomal recessive familial Mediterranean fever (OMIM:249100); Familial Mediterranean fever (ORPHA:342, occasional)
- MKKS (MKKS centrosomal shuttling protein): Bardet-Biedl syndrome (ORPHA:110, occasional)
- MKS1 (MKS transition zone complex subunit 1): Bardet-Biedl syndrome (ORPHA:110, occasional)
- MME (membrane metalloendopeptidase): Congenital membranous nephropathy due to fetomaternal anti-neutral endopeptidase alloimmunization (ORPHA:69063, very frequent)
- MYO1E (myosin IE): focal segmental glomerulosclerosis 6 (OMIM:614131, 2/2)
- NLRP3 (NLR family pyrin domain containing 3): Muckle-Wells syndrome (ORPHA:575, frequent)
- NOP10 (NOP10 ribonucleoprotein): Cataracts, Hearing Impairment, Nephrotic Syndrome, and Enterocolitis 2 (OMIM:620425, 2/2)
- NOS1AP (nitric oxide synthase 1 adaptor protein): nephrotic syndrome, type 22 (OMIM:619155, 2/2)
- NPHP1 (nephrocystin 1): Bardet-Biedl syndrome (ORPHA:110, occasional)
- NPHS1 (NPHS1 adhesion molecule, nephrin): congenital nephrotic syndrome, Finnish type (OMIM:256300, 3/3); Congenital nephrotic syndrome, Finnish type (ORPHA:839, very frequent)
- NPHS2 (NPHS2 stomatin family member, podocin): nephrotic syndrome, type 2 (OMIM:600995, 9/9)
- NR0B1 (nuclear receptor subfamily 0 group B member 1): 46,XY partial gonadal dysgenesis (ORPHA:251510, very rare)
- NR5A1 (nuclear receptor subfamily 5 group A member 1): 46,XY partial gonadal dysgenesis (ORPHA:251510, very rare)
- NUDCD3 (NudC domain containing 3): Omenn syndrome (ORPHA:39041, occasional)
- NUP107 (nucleoporin 107): Galloway-Mowat syndrome 7 (OMIM:618348); nephrotic syndrome, type 11 (OMIM:616730); Galloway-Mowat syndrome (ORPHA:2065, very frequent)
- NUP133 (nucleoporin 133): Galloway-Mowat syndrome 8 (OMIM:618349, 4/4); Galloway-Mowat syndrome (ORPHA:2065, very frequent)
- OSGEP (O-sialoglycoprotein endopeptidase): Galloway-Mowat syndrome 3 (OMIM:617729); Galloway-Mowat syndrome (ORPHA:2065, very frequent)
- PAX2 (paired box 2): focal segmental glomerulosclerosis 7 (OMIM:616002)
- PDSS2 (decaprenyl diphosphate synthase subunit 2): coenzyme Q10 deficiency, primary, 3 (OMIM:614652, 1/1)
- PLCE1 (phospholipase C epsilon 1): nephrotic syndrome, type 3 (OMIM:610725, 14/14)
- PMM2 (phosphomannomutase 2): PMM2-congenital disorder of glycosylation (OMIM:212065); PMM2-CDG (ORPHA:79318, occasional)
- PRKCD (protein kinase C delta): autoimmune lymphoproliferative syndrome, type III caused by mutation in PRKCD (OMIM:615559, 1/1)
- PSMB10 (proteasome 20S subunit beta 10): Omenn syndrome (ORPHA:39041, occasional)
- PTPRO (protein tyrosine phosphatase receptor type O): nephrotic syndrome, type 6 (OMIM:614196, 5/5)
- PUS3 (pseudouridine synthase 3): Severe growth deficiency-strabismus-extensive dermal melanocytosis-intellectual disability syndrome (ORPHA:488627, occasional)
- RAG1 (recombination activating 1): Omenn syndrome (ORPHA:39041, occasional)
- RAG2 (recombination activating 2): Omenn syndrome (ORPHA:39041, occasional)
- RASA1 (RAS p21 protein activator 1): Parkes Weber syndrome (ORPHA:90307, occasional)
- RMRP (RNA component of mitochondrial RNA processing endoribonuclease): Omenn syndrome (ORPHA:39041, occasional)
- SAA1 (serum amyloid A1): AA amyloidosis (ORPHA:85445, frequent)
- SAT1 (spermidine/spermine N1-acetyltransferase 1): Pediatric systemic lupus erythematosus (ORPHA:93552, frequent)
- SCAPER (S-phase cyclin A associated protein in the ER): Bardet-Biedl syndrome (ORPHA:110, occasional)
- SCARB2 (scavenger receptor class B member 2): action myoclonus-renal failure syndrome (OMIM:254900, 2/2)
- SCLT1 (sodium channel and clathrin linker 1): Bardet-Biedl syndrome (ORPHA:110, occasional)
- SDCCAG8 (SHH signaling and ciliogenesis regulator SDCCAG8): Bardet-Biedl syndrome (ORPHA:110, occasional)
- SGPL1 (sphingosine-1-phosphate lyase 1): nephrotic syndrome 14 (OMIM:617575)
- SLC17A5 (solute carrier family 17 member 5): free sialic acid storage disease, infantile form (OMIM:269920)
- SMARCAL1 (SNF2 related chromatin remodeling annealing helicase 1): Schimke immuno-osseous dysplasia (OMIM:242900, 3/3)
- SNAP29 (synaptosome associated protein 29): CEDNIK syndrome (ORPHA:66631, occasional)
- SOX9 (SRY-box transcription factor 9): 46,XY partial gonadal dysgenesis (ORPHA:251510, very rare)
- SPP1 (secreted phosphoprotein 1): Pediatric systemic lupus erythematosus (ORPHA:93552, frequent)
- SRY (sex determining region Y): 46,XY partial gonadal dysgenesis (ORPHA:251510, very rare)
- STAT4 (signal transducer and activator of transcription 4): Pediatric systemic lupus erythematosus (ORPHA:93552, frequent)
- STIM1 (stromal interaction molecule 1): combined immunodeficiency due to STIM1 deficiency (OMIM:612783, 1/3)
- TBK1 (TANK binding kinase 1): autoinflammation with arthritis and vasculitis (OMIM:620880, 1/1)
- TP53RK (TP53 regulating kinase): Galloway-Mowat syndrome 4 (OMIM:617730, 4/4); Galloway-Mowat syndrome (ORPHA:2065, very frequent)
- TPRKB (TP53RK binding protein): Galloway-Mowat syndrome (ORPHA:2065, very frequent)
- TRIM32 (tripartite motif containing 32): Bardet-Biedl syndrome (ORPHA:110, occasional)
- TRIM8 (tripartite motif containing 8): focal segmental glomerulosclerosis and neurodevelopmental syndrome (OMIM:619428, 1/5)
- TRPC6 (transient receptor potential cation channel subfamily C member 6): focal segmental glomerulosclerosis 2 (OMIM:603965)
- TTC8 (tetratricopeptide repeat domain 8): Bardet-Biedl syndrome (ORPHA:110, occasional)
- VAMP7 (vesicle associated membrane protein 7): 46,XY partial gonadal dysgenesis (ORPHA:251510, very rare)
- VPS33A (VPS33A core subunit of CORVET and HOPS complexes): mucopolysaccharidosis-plus syndrome (OMIM:617303, 4/5); Mucopolysaccharidosis-like syndrome with congenital heart defects and hematopoietic disorders (ORPHA:505248, frequent)
- WDPCP (WD repeat containing planar cell polarity effector): Bardet-Biedl syndrome (ORPHA:110, occasional)
- WDR4 (WDR4 tRNA N7-guanosine methyltransferase non-catalytic subunit): Galloway-Mowat syndrome 6 (OMIM:618347, 3/4); Galloway-Mowat syndrome (ORPHA:2065, very frequent)
- WDR73 (WD repeat domain 73): Galloway-Mowat syndrome 1 (OMIM:251300); CAMOS syndrome (ORPHA:83472, frequent); Galloway-Mowat syndrome (ORPHA:2065, very frequent)
- WT1 (WT1 transcription factor): nephrotic syndrome type 4 (OMIM:256370, 24/24); Denys-Drash syndrome (OMIM:194080); Frasier syndrome (OMIM:136680, 3/3); 3 more
- WWOX (WW domain containing oxidoreductase): 46,XY partial gonadal dysgenesis (ORPHA:251510, very rare)
- YRDC (yrdC N6-threonylcarbamoyltransferase domain containing): Galloway-Mowat syndrome (ORPHA:2065, very frequent)
- ZAP70 (zeta chain of T cell receptor associated protein kinase 70): autoimmune disease, multisystem, infantile-onset, 2 (OMIM:617006, 1/2); Combined immunodeficiency due to ZAP70 deficiency (ORPHA:911, occasional)
- ZFPM2 (zinc finger protein, FOG family member 2): 46,XY partial gonadal dysgenesis (ORPHA:251510, very rare)
- ZNF592 (zinc finger protein 592): CAMOS syndrome (ORPHA:83472, frequent)
- ZNFX1 (zinc finger NFX1-type containing 1): immunodeficiency 91 and hyperinflammation (OMIM:619644, 3/15)

Further genes annotated to more specific terms (14):
- AVIL (advillin)
- COQ6 (coenzyme Q6, monooxygenase)
- COQ8B (coenzyme Q8B)
- CRB2 (crumbs cell polarity complex component 2)
- DAAM2 (dishevelled associated activator of morphogenesis 2)
- KIRREL1 (kirre like nephrin family adhesion molecule 1)
- MAGI2 (membrane associated guanylate kinase, WW and PDZ domain containing 2)
- NEXMIF (neurite extension and migration factor)
- NUP160 (nucleoporin 160)
- NUP205 (nucleoporin 205)
- NUP85 (nucleoporin 85)
- NUP93 (nucleoporin 93)
- SLC35A2 (solute carrier family 35 member A2)
- TBC1D8B (TBC1 domain family member 8B)
